AMP metabolic process
Dictyostelium discoideum, Gene Ontology annotations

The chemical reactions and pathways involving AMP, adenosine monophosphate.

Identifier: GO:0046033
Synonyms: AMP metabolism
Parent terms: is a purine ribonucleotide metabolic process; is a purine ribonucleoside monophosphate metabolic process
Child terms with annotated genes: AMP biosynthetic process (5)
Aspect: biological process
Evidence codes: IBA biological aspect of ancestor; IEA electronic annotation

Genes annotated directly (3):
- amdA (AMP deaminase): involved in, IBA
- adkB (adenylate kinase): involved in, IBA
- adkA (adenylate kinase): involved in, IEA

Further genes annotated to more specific terms (5):
adk aprt DDB_G0287985 purA purB
